Organism: Homo sapiens
Source: miEAA, NPInter mature

microRNAs (9):
hsa-miR-139-3p, hsa-miR-299-3p, hsa-miR-212-5p, hsa-miR-20b-3p, hsa-miR-6866-3p, hsa-miR-188-3p, hsa-miR-324-3p, hsa-miR-132-3p, hsa-miR-613

microRNA set: NONHSAG009974
